Curated Gene Ontology annotations of one organism
Evidence codes: ISS sequence or structural similarity

NADH dehydrogenase (ubiquinone) activity (molecular function, GO:0008137)
- MT-ND4L (NADH-ubiquinone oxidoreductase chain 4L): enables, ISS

mitochondrial inner membrane (cellular component, GO:0005743)
- MT-ND4L: located in, ISS

respiratory chain complex I (cellular component, GO:0045271)
- MT-ND4L: part of, ISS

Organism: Macaca brunnescens
